kinetochore organization (GO:0051383)
Saccharomyces cerevisiae, YeastEnrichr library GO Biological Process 2018

Set type: genes annotated to a Gene Ontology biological process

Genes (11):
NUF2, CTF13, CHL4, MTW1, SGO1, SGT1, SKP1, MIF2, CSE4, ARP4, SCM3
